Transcription factor: ZNF75D (zinc finger protein 75D)
Species: Homo sapiens
Database: ChEA3 tissue library, colon
Content: genes co-expressed with the factor in samples of this tissue

Co-expressed genes (300):
ZNF41, C1QBPP2, ZNF33A, RP4-591B8.2, RAB22A, NSD3, SP1, DDX17, AIMP1P1, ZNF33BP1, KIAA0232, VDAC1P13, PDCL3P6, ETF1P1, AC015849.14, RP3-510O8.3, FDPSP4, RP11-310A13.2, BNIP3P8, XXYAC-YRM2136_A.2, ABC7-42391500H16.4, H2AZP4, CFAP44, KB-1247B1.1, CICP16,
RC3H1, SNRPCP20, PRELID3BP3, SETD2, CTB-2L9.1, S100A11P1, DCLRE1CP1, ZC3H11A, PABPC1P7, RPL26P31, RPL30P12, AF277315.13, KNOP1P4, GTF2F2P1, MAPRE1P3, USP24, AC016700.4, ST13P16, SUMO2P20, RPS7P13, AC010492.5, ING3, DMXL2, RALGAPB, RPL23AP73,
EIF1P5, SETP22, RP1-136J15.5, RP11-401E5.2, ARF4P3, RP13-824C8.2, SPG11, RP11-440G2.2, RP4-607J2.1, MTND1P20, RP11-757H14.2, CICP5, RP11-745I13.1, LYPLA1P2, RP4-535B20.2, RP1-172N19.4, AC016716.1, RPS24P16, CH17-53B9.2, CTD-2313J17.3, CHCHD2P7, RP11-361F15.5, EIF4EP3, SUPT4H1P2, DNAJC13,
RP11-1O7.1, DMTF1, RP11-272G22.3, LINC00266-2P, PTAR1, RP11-626A5.2, UBE2V1P1, AC079809.2, COX6CP6, RP11-136I13.1, TUBB4AP1, RPL35AP15, RP11-163E9.1, ARFGEF1, COX7CP1, RAG2, AC010240.3, RP5-996D20.3, KRT18P46, PPP1R3D, FTLP17, CCT7P1, ATP5PBP3, RP11-489C13.1, EIF5P1,
ZNF700, SOS2, BRWD3, RP11-395P16.1, GYG1P1, RP11-1149M3.2, RP3-412A9.15, AC092664.1, TUBB4BP2, GTF2IRD1P1, NIPBL, AC005229.5, SECISBP2, SPDYE17, TPT1P10, ZNF33B, AC074121.4, RP1-102E24.9, AC016142.1, AC104981.1, AL133335.1, ARFGEF2, RP3-422G23.4, BMS1P9, LIPM,
PPP1R21, HMGN2P36, VPS8, REV1, AC004987.9, UBR2, TUT7, OGT, FIG4, RP11-158I3.1, BOD1L1, ZNF12, RP11-274B21.1, ITSN2, BLTP1, DICER1, RP11-457K10.2, CCDC93, DYNC1LI2, UBA52P5, NPM1P38, AFDN, LMBRD2, RPL7L1P3, PPM1A,
TASOR, CEPT1, STRN, RP11-120I21.3, BICRAL, OFD1, KRT18P44, DND1, ZFP62, DYRK1A, RPS4XP10, KRT18P26, WASHC2C, ZKSCAN1, RP11-56B16.1, RALGAPA1, SMARCA2, RP11-386G11.11, RP11-69M1.4, LTN1, CASK, BIRC6, NCOR1P1, RP3-509I19.1, DMXL1,
ST13P19, TMF1, AP004289.1, MAP3K2, VPS13D, KDM5A, LNX2, ANKHD1, SIAH1, QRSL1P1, UBN2, SEPSECS, TTC3, GGTLC5P, HERC1, RP11-367E12.4, EEIG2, GRPR, SMC5, RP11-760D2.13, UBE3A, HEATR5B, KRIT1, NCOA2, THAP12P2,
KAT14, FNBP1L, MRPL35P2, CIMAP1C, CDK13, PCF11, SMCHD1, GOLGA4, RP11-183E9.2, DLG1, HMGN1P17, TPMTP2, AKAP9, NDUFS5P3, TOPORS, NBPF12, ERBIN, AC009517.2, ZNF587B, RP11-22C11.1, FAR1, PWWP2A, PDCL3P5, ZSCAN29, KDM4C,
FMR1, SETX, RAPGEF5, RP11-715J22.1, SYNJ2BP, RASA2, ZNF514, PHF3, RP4-801G22.3, RP11-528A10.2, NCOA1, KDM7A, HECA, RP11-646D13.1, KMT2C, LSM3P2, BMP2K, VDAC1P6, AC006978.6, RP11-65N13.6, NRIP1, DCAF8, OSBP, RPL9P16, RPS6KA3,
UTP14C, CCT6A3P, GOLGA6L1, UBE3B, RP11-1305N21.3, BRD10, STK38, SACM1L, PHKB, RCOR3, ARHGAP42, NBPF14, MLH3, GOLGA8N, SLK, FRYL, CTD-2583A14.9, SENP6, KRT18P3, CASD1, ASH1L, MYL6P3, UBE2NL, PDZPH1P, PAFAH1B1,
TBL1XR1, GSAP, RPL14P5, RP11-313P13.4, CACNG3, RP11-472I20.6, NR2C2, ATP11B, UHRF2, VPS13C, RP4-781L3.1, DIPK1C, NEK3, KLF3, CH17-472G23.4, EML4, RB1CC1, HECTD4, FAM117B, MAN2A1, SMG1, ZNF740, RP11-320A16.1, ZXDC, NKTR
